zygotic genome activation
Homo sapiens, Gene Ontology annotations

A process that contributes to the onset of de novo transcription from the zygotic genome as part of the maternal-to-zygote transition in gene expression. The zygote overcomes the silencing that has been established. The cause of this silencing could be due to several factors: chromatin modifications leading to repression, or lack of adequate transcription machinery.

Identifier: GO:0141064
Parent terms: is a positive regulation of gene expression; part of maternal-to-zygotic transition of gene expression
Aspect: biological process
Evidence codes: ISS sequence or structural similarity

Genes annotated directly (1):
- NR5A2 (nuclear receptor subfamily 5 group A member 2): involved in, ISS
